# Abnormal GABA-mediated Receptor Currents MP:0004008

Organism: Mus musculus
Source: Enrichr library MGI Mammalian Phenotype Level 4 2024
Set type: genes associated with a phenotype
Resource: http://www.informatics.jax.org/

Genes (16):
- Ecpas (Ecm29 proteasome adaptor and scaffold)
- Gabra5 (gamma-aminobutyric acid type A receptor subunit alpha 5)
- Gabra4 (gamma-aminobutyric acid type A receptor subunit alpha 4)
- Gabrb2 (gamma-aminobutyric acid type A receptor subunit beta 2)
- Grid2 (glutamate receptor, ionotropic, delta 2)
- CHRFAM7A
- Ca7 (carbonic anhydrase 7)
- Stx1b (syntaxin 1B)
- Gabra1 (gamma-aminobutyric acid type A receptor subunit alpha 1)
- Slc6a1 (solute carrier family 6 (neurotransmitter transporter, GABA), member 1)
- Gabra2 (gamma-aminobutyric acid type A receptor subunit alpha 2)
- Gabra3 (gamma-aminobutyric acid type A receptor subunit alpha 3)
- Gabrg2 (gamma-aminobutyric acid type A receptor, subunit gamma 2)
- Gabrb3 (GABRB3, gamma-aminobutyric acid type A receptor subunit beta 3)
- Scn1a (sodium channel, voltage-gated, type I, alpha)
- Gpr88 (G-protein coupled receptor 88)
